# Formyl peptide receptors (FPR)

Organism: Homo sapiens
Source: HGNC gene groups

The formyl peptide receptors (FPR) belong to a class of G protein-coupled receptors involved in chemotaxis. These receptors were originally identified by their ability to bind N-formyl peptides such as N -formylmethionine produced by the degradation of either bacterial or host cells. Hence formyl peptide receptors are involved in mediating immune cell response to infection. These receptors may also act to suppress the immune system under certain conditions. The close phylogenetical relation of signaling in chemotaxis and olfaction was recently proved by detection formyl peptide receptor like proteins as a distinct family of vomeronasal organ chemosensors in mice

Members (3):
- FPR3 (formyl peptide receptor 3)
- FPR2 (formyl peptide receptor 2)
- FPR1 (formyl peptide receptor 1)

Identifier: HGNC group 198
Parent terms: subgroup of G protein-coupled receptors, Class A rhodopsin-like
